Organism: Homo sapiens
Source: Gene Ontology annotations
Aspect: molecular function
Evidence codes: EXP inferred from experiment; IBA biological aspect of ancestor; IDA direct assay; IEA electronic annotation; NAS non-traceable author statement; TAS traceable author statement

Genes annotated directly (2):
- LARS1 (leucyl-tRNA synthetase 1): enables, IDA PMID:26869582
- QARS1 (glutaminyl-tRNA synthetase 1): enables, EXP PMID:24656866; IDA PMID:26869582; TAS PMID:8078941; TAS; 2 more

Complexes and other annotated entities (1):
- Multiaminoacyl-tRNA synthetase complex: enables, NAS PMID:32644155

GO term: glutamine-tRNA ligase activity
Catalysis of the reaction: ATP + L-glutamine + tRNA(Gln) = AMP + diphosphate + L-glutaminyl-tRNA(Gln).
Identifier: GO:0004819
Synonyms: glutaminyl-tRNA synthetase activity
Parent terms: is a aminoacyl-tRNA ligase activity
